Organism: Rattus norvegicus
Source: Reactome, Enrichment Map gene sets
Note: members projected from human orthologs

Genes (18):
- Defb18 (defensin beta 18)
- Defb30 (defensin beta 30)
- Defb14 (defensin beta 14)
- Defb21 (defensin beta 21)
- Defb4 (defensin beta 4)
- Defb1 (defensin beta 1)
- Defb17 (defensin beta 17)
- Defb24 (defensin beta 24)
- Defb47 (defensin beta 47)
- Defb28 (defensin beta 28)
- Defb44 (defensin beta 44)
- Tlr2 (toll-like receptor 2)
- Defb36 (defensin beta 36)
- Defb42 (defensin beta 42)
- Defb25 (defensin beta 25)
- Defb43 (defensin beta 43)
- Ccr6 (C-C motif chemokine receptor 6)
- Tlr1 (toll-like receptor 1)

Pathway: Beta defensins
Identifier: 10185973
